Gene list: positive regulation of locomotion
Species: Homo sapiens
Database: Harmonizome dataset GO Biological Process Annotations 2023
Description: Any process that activates or increases the frequency, rate or extent of locomotion of a cell or organism. (Gene Ontology, GO_0040017)
Link: http://amigo.geneontology.org/amigo/term/GO_0040017
Set type: biological process
Association: gene-biological process associations from curated gene annotations
Measurement: association by literature curation

Genes (31):
- TWIST1 (twist family bHLH transcription factor 1)
- C1QTNF8 (C1q and TNF related 8)
- TGFB1 (transforming growth factor beta 1)
- P2RY12 (purinergic receptor P2Y12)
- THBS1 (thrombospondin 1)
- SPOCK2 (SPARC (osteonectin), cwcv and kazal like domains proteoglycan 2)
- STX3 (syntaxin 3)
- DUOX1 (dual oxidase 1)
- CFAP20 (cilia and flagella associated protein 20)
- CCL21 (C-C motif chemokine ligand 21)
- CSF1R (colony stimulating factor 1 receptor)
- CCL26 (C-C motif chemokine ligand 26)
- AIF1 (allograft inflammatory factor 1)
- DUOXA2 (dual oxidase maturation factor 2)
- POPDC1 (popeye domain cAMP effector 1)
- CAVIN1 (caveolae associated protein 1)
- CCDC25 (coiled-coil domain containing 25)
- PDGFB (platelet derived growth factor subunit B)
- AKT2 (AKT serine/threonine kinase 2)
- TREM2 (triggering receptor expressed on myeloid cells 2)
- PDGFRB (platelet derived growth factor receptor beta)
- CCR7 (C-C motif chemokine receptor 7)
- DUOX2 (dual oxidase 2)
- PPM1F (protein phosphatase, Mg2+/Mn2+ dependent 1F)
- RARRES2 (retinoic acid receptor responder 2)
- CCL19 (C-C motif chemokine ligand 19)
- STX4 (syntaxin 4)
- NTN1 (netrin 1)
- TRIM32 (tripartite motif containing 32)
- PHPT1 (phosphohistidine phosphatase 1)
- F2RL1 (F2R like trypsin receptor 1)
